Phenotype: decreased protein localization to cell cortex of cell tip during vegetative growth
Species: Schizosaccharomyces pombe
Database: PomBase single-locus phenotype annotations
Description: A cell phenotype observed in the vegetative growth phase of the life cycle in which the localization of a protein to the cell cortex of one or both cell tips is decreased.
Identifier: FYPO:0005798
Synonyms: decreased protein localisation to cell cortex of cell tip during vegetative growth; decreased protein localization to cell tip cortex during vegetative growth; reduced protein localization to cell cortex of cell tip during vegetative growth
Parent terms: is a abnormal protein localization to cell cortex of cell tip during vegetative growth
Child terms with annotated genes: decreased protein localization to cell cortex of cell tip, with protein distributed in cortex (9)

Genes whose perturbation gives this phenotype (9):
- rga4 (Rho-type GTPase-activating protein Rga4): rga4delta (deletion, microscopy) PMID:18328707
- tip1 (CLIP170 family protein Tip1): tip1delta (deletion, microscopy) PMID:15809031
- nda3 (beta-1 tubulin): nda3-KM311 (amino_acid_mutation, Not assayed or wild type, microscopy) PMID:9200612
- kin1 (MARK/PAR-1 kinase Kin1): kin1(16A) (amino_acid_mutation, Not assayed or wild type, microscopy) PMID:29249658
- dis2 (type 1 serine/threonine-protein phosphatase catalytic subunit Dis2): dis2-1 (unknown, Not assayed or wild type, microscopy) PMID:9200612
- rgf1 (RhoGEF family guanine nucleotide exchange factor Rgf1): rgf1deltaPH-deltaPTTR (partial_amino_acid_deletion, Not assayed or wild type, microscopy) PMID:39509469; rgf1delta (deletion, microscopy) PMID:39509469; rgf1deltaPH (partial_amino_acid_deletion, Knockdown, microscopy) PMID:39509469; 2 more
- mod5 (Tea1-anchoring protein Mod5): mod5-deltaCaaX (partial_amino_acid_deletion, Not assayed or wild type, microscopy) PMID:12789340; mod5-C519S (amino_acid_mutation, Not assayed or wild type, microscopy) PMID:12789340; mod5delta (deletion, microscopy) PMID:15809031; 1 more
- efr3 (protein efr3): efr3delta (deletion, microscopy) PMID:39509469
- tea1 (cell end marker Tea1): tea1delta-200 (partial_amino_acid_deletion, Not assayed or wild type, microscopy) PMID:12034771; tea1delta (deletion, microscopy) PMID:11007487; tea1delta (deletion, microscopy) PMID:9200612

Further genes annotated to more specific terms (6):
- orb6 (serine/threonine protein kinase Orb6)
- pom1 (DYRK family cell polarity protein kinase Pom1)
- tea3 (cell end marker Tea3)
- scd1 (RhoGEF Scd1)
- apm1 (AP-1 complex subunit mu)
- rga6 (Rho-type GTPase-activating protein Rga6)
